Vascular Endothelial Growth Factor Measurement
Homo sapiens, DisGeNET, all sources

UMLS: C2239222
Class: Laboratory Procedure

Score 0.1 to 0.3 (12):
- CDC5L (cell division cycle 5 like)
- MEF2C (myocyte enhancer factor 2C)
- VLDLR (very low density lipoprotein receptor)
- CAPN11 (calpain 11)
- ZFPM2 (zinc finger protein, FOG family member 2)
- EVC2 (EvC ciliary complex subunit 2)
- ZFPM1 (zinc finger protein, FOG family member 1)
- JMJD1C (jumonji domain containing 1C)
- PTGR3 (prostaglandin reductase 3)
- VLDLR-AS1 (VLDLR antisense RNA 1)
- MEF2C-AS1 (MEF2C antisense RNA 1)
- ZFPM2-AS1 (ZFPM2 antisense RNA 1)
